Curated Gene Ontology annotations of one organism
Evidence codes: EXP inferred from experiment; IDA direct assay; IEP expression pattern

protein stabilization (biological process, GO:0050821)
- Q95V77 (Late embryogenesis abundant protein 1): involved in, IDA PMID:21909508

response to desiccation (biological process, GO:0009269)
- Q95V77: involved in, IEP PMID:11882885; involved in, IDA PMID:12569097

identical protein binding (molecular function, GO:0042802)
- Q95V77: enables, IDA (happens during response to desiccation) PMID:12569097

nucleic acid binding (molecular function, GO:0003676)
- Ahn-1 (Anhydrin-1): enables, EXP PMID:20805515

protein folding chaperone (molecular function, GO:0044183)
- Ahn-1: enables, EXP PMID:20805515

Organism: Aphelenchus avenae
